Relations of Homo sapiens SIX2 in MSigDB transcription factor motif sets, through Pathway Commons

SIX2 has its expression controlled by MAZ; NF1; PAX4; SRF; TCF3.